Organism: Drosophila melanogaster
Source: Alliance of Genome Resources curated wild-type expression
Further genes annotated only to more specific terms: 439

Genes expressed here (1):
- pb (proboscipedia): (embryonic stage 12, immunohistochemistry) PMID:10978284

Structure: anterior ectoderm
The region of the ectoderm anterior to the cephalic furrow.
Identifier: FBbt:00000119
Parent terms: is a multicellular structure; part of ectoderm
Child terms with annotated genes: procephalic neurogenic region (377); foregut anlage (109); visual anlage (336); clypeo-labral anlage (32); dorsal head epidermis anlage (335); antennal anlage (334)
